Organism: Danio rerio
Source: FishEnrichr library Anatomy GeneRIF
Set type: genes linked to the term through PubMed papers that mention both

Genes (9):
- cyp19a1a (cytochrome P450 family 19 subfamily A member 1a)
- notch1b (notch receptor 1b)
- kiss1 (KiSS-1 metastasis suppressor)
- anos1b (anosmin 1b)
- anos1a (anosmin 1a)
- notch1a (notch receptor 1a)
- cyp19a1b (cytochrome P450 family 19 subfamily A member 1b)
- notch3 (notch receptor 3)
- kiss2 (kisspeptin 2)

Set: median tuberal portion
